Curated Gene Ontology annotations of one organism
Evidence codes: ISS sequence or structural similarity

RNA-templated viral transcription (biological process, GO:0039696)
- L (RNA-directed RNA polymerase L): involved in, ISS
- N (Nucleoprotein): involved in, ISS

negative stranded viral RNA replication (biological process, GO:0039689)
- L: involved in, ISS
- N: involved in, ISS

Organism: Mammarenavirus praomyidis
